metanephric glomerular mesangial cell differentiation
Homo sapiens, Gene Ontology annotations

The process in which relatively unspecialized cells acquire specialized structural and/or functional features that characterize the glomerular mesangial cells of the metanephros as it progresses from its formation to the mature state.

Identifier: GO:0072254
Parent terms: is a glomerular mesangial cell differentiation; is a metanephric mesangial cell differentiation; part of metanephric glomerular mesangium development
Child terms with annotated genes: metanephric glomerular mesangial cell development (1)
Aspect: biological process
Evidence codes: IEP expression pattern

Genes annotated directly (1):
- CD34 (CD34 molecule): involved in, IEP PMID:1868864

Further genes annotated to more specific terms (1):
PDGFB
